mitral valve prolapse
Homo sapiens, Harmonizome dataset DISEASES Text-mining Gene-Disease Association Evidence Scores

A mitral valve disease where one or both of the cusps of the mitral valve bulge or collapse backward in the left atrium during systole. (Human Disease Ontology, DOID_988)

Set type: disease
Association: gene-disease associations from automated text-mining of biomedical literature
Measurement: association by text-mining

Genes (107):
FBN1, FBN2, WRNIP1, AVL9, PDLIM1, PPBP, TNXB, TNXA, B3GAT3, COL5A2, MGAM, FYRD1, TGFBR1, SSNA1, PSMA1, TNMD, SH3PXD2B, OR3A1, COL11A1, FLNA, PKD1, STK25, TGFBR2, PKD1P6, NOTCH1,
STK3, CNTN3, COL3A1, IGLV5-48, IGLV9-49, ABCC6, STK26, THRB, REN, LAX1, MDH2, CYP2A13, MDH1, LTBP3, OPN3, PGRMC1, DLG3, HOPX, DYNLRB1, LTBP2, BAGE2, ACE, TSHR, F10, TRPS1,
SLK, GCNT2, VWF, AGT, COL2A1, IRF6, DHDH, F8, PF4, BMP4, ROM1, KCNJ13, NPPA, WDR20, AGTR1, PCLAF, SLC1A5, LATS2, PKHD1, GALNS, SMAD3, LOX, TGFB2, PRRC2A, CYP21A2,
TGM4, SLC6A2, BANF1, EFS, TGFB1, POU2F3, MMP25, SLC6A7, CILK1, ADO, CHAT, NF1, GSR, ADORA2A, ADSL, RDX, TNFRSF18, OR10K2, PKD2, CYP2A6, IVD, SDF4, ASXL1, GRB2, LY96,
NAAA, NPY, OR10T2, NDUFA5, ELN, MMP3, SERPINC1
